positive regulation of multicellular organismal process
Caenorhabditis elegans, Gene Ontology annotations

Any process that activates or increases the frequency, rate or extent of an organismal process, any of the processes pertinent to the function of an organism above the cellular level; includes the integrated processes of tissues and organs.

Identifier: GO:0051240
Synonyms: up regulation of multicellular organismal process; up-regulation of multicellular organismal process; upregulation of multicellular organismal process
Parent terms: is a positive regulation of biological process; is a regulation of multicellular organismal process
Regulates: positively regulates multicellular organismal process
Child terms with annotated genes: positive regulation of cytokine production (2); positive regulation of nervous system process (11); positive regulation of multicellular organism growth (46); positive regulation of embryonic development (21); positive regulation of muscle contraction (41); positive regulation of organ growth (4); positive regulation of behavior (71); positive regulation of post-embryonic development (20); positive regulation of nervous system development (38); positive regulation of ovulation (7); positive regulation of digestive system process (15); positive regulation of nematode male tail tip morphogenesis (34); positive regulation of animal organ morphogenesis (1); positive regulation of vitellogenesis (5); positive regulation of epithelial tube formation (1); positive regulation of oogenesis (3); positive regulation of germ cell proliferation (4); positive regulation of gonad development (9)
Aspect: biological process
Evidence codes: IEA electronic annotation

Genes annotated directly: involved in, IEA (5):
- zag-1 (Zinc finger E-box-binding homeobox protein zag-1)
- blmp-1 (B lymphocyte-induced maturation protein 1 homolog)
- daf-3 (Smad protein daf-3)
- sma-3 (Dwarfin sma-3)
- sma-4 (Dwarfin sma-4;MH2 domain-containing protein)

Further genes annotated to more specific terms (278):
aak-2, abcx-1, act-5, adt-2, aex-1, aex-2, aex-3, aex-4, aex-5, aex-6, arl-1, atx-2, bckd-1B, bli-4, bro-1, bub-1, casy-1, cat-2, cdc-42, cdk-11.1, cdk-11.2, cdk-5, cdt-1, cebp-1, cfap-20,
che-3, chs-2, clk-1, clr-1, cnnm-1, cnnm-2, cnnm-3, cnnm-4, cnnm-5, cpi-2, cpl-1, cup-4, daf-10, daf-12, daf-16, daf-18, daf-2, daf-22, daf-4, daf-5, daf-6, dat-1, dbl-1, dbt-1, deb-1,
deg-3, dhs-28, dlk-1, dma-1, dmd-3, dop-2, dop-3, dpy-1, dpy-11, dpy-18, drag-1, dsc-1, dss-1, eat-17, eat-2, eat-4, ebax-1, egl-18, egl-19, egl-21, egl-3, egl-4, eipr-1, epg-8, eral-1,
ets-4, exp-1, fsn-1, gcy-9, gex-2, gex-3, gld-1, gld-3, glp-1, grdn-1, grk-2, hlh-6, hop-1, hse-5, hst-2, ima-3, imp-2, inx-12, inx-13, inx-3, itr-1, kcnl-2, kin-29, kpc-1, laf-1,
let-653, lin-29, lin-3, lin-35, lin-44, lit-1, lrp-1, lury-1, mab-3, mac-1, mag-1, mak-2, mec-10, mec-12, mec-14, mec-15, mec-2, mec-4, mec-6, mec-7, mec-9, mek-1, mix-1, mkk-4, mlk-1,
mls-2, mnr-1, msp-10, msp-113, msp-142, msp-152, msp-19, msp-3, msp-31, msp-32, msp-33, msp-36, msp-38, msp-40, msp-45, msp-49, msp-50, msp-51, msp-53, msp-55, msp-56, msp-57, msp-59, msp-63, msp-64,
msp-65, msp-76, msp-77, msp-78, msp-79, msp-81, mtd-1, mus-81, myo-3, nac-2, nfya-1, nhr-25, nhx-2, nlp-40, nlp-7, nlr-1, nmad-1, nmy-2, nob-1, npp-3, npr-22, nsun-1, nsy-1, oma-1, oma-2,
osm-3, pab-1, par-4, pat-3, pbo-4, pbo-5, pde-2, pdi-3, pept-1, pezo-1, phb-1, phb-2, php-3, plk-1, plx-2, pmk-3, ppm-2, pqm-1, ptl-1, puf-5, rab-6.2, raga-1, ran-3, rcan-1, ric-7,
rig-6, rme-8, rmh-1, rmif-2, rnp-4, rnt-1, rpa-1, rpm-1, rund-1, sam-4, sek-1, sem-2, ser-5, sgk-1, sig-7, simr-1, slx-1, sma-1, sma-10, sma-2, sma-5, sma-6, sma-9, smc-4, smo-1,
spc-1, spg-7, src-1, stim-1, sul-1, svh-1, swsn-1, syx-3, toca-1, toca-2, tomm-70, tsp-12, tsp-14, tsp-21, ttx-3, tub-1, ubc-12, umps-1, unc-10, unc-104, unc-116, unc-15, unc-22, unc-26, unc-29,
unc-38, unc-40, unc-44, unc-5, unc-52, unc-53, unc-6, unc-63, unc-89, usp-46, vab-3, vav-1, vbh-1, vps-50, vps-51, vps-52, vps-53, wdr-20, wdr-23, wdr-48, wht-5, wsp-1, wve-1, xpf-1, Y59E9AR.1,
Y59E9AR.7, Y59H11AM.1, zmp-2
